Organism: Homo sapiens
Source: Harmonizome dataset HMDB Metabolites of Enzymes
Set type: metabolite
Association: protein-metabolite associations by manual literature curation
Measurement: association by literature curation

Genes (34):
APOA1 APOA4 APOA5 APOB APOC3 APOE CD36 CEL CES1 CETP CPT1A CPT1B CPT2 DGAT1 DGAT2 LIPA LIPC LIPE LIPF LIPG LPL MGLL MOGAT1 MOGAT2 MOGAT3
MTTP P4HB PLB1 PNLIP PNLIPRP1 PNLIPRP2 PNPLA3 PNPLA4 SLC27A1

Gene set: TG(20:2n6/20:3n6/20:2n6)
Link: http://www.hmdb.ca/metabolites/HMDB53498
